microRNA set: Dehydration
Species: Homo sapiens
Database: miEAA, miRWalk Diseases mature

microRNAs (1):
- hsa-miR-203a-3p
